# hereditary sensory and autonomic neuropathy type 1C

Organism: Drosophila melanogaster
Source: Alliance of Genome Resources disease annotations
Evidence codes: IEA electronic annotation

A hereditary sensory and autonomic neuropathy type 1 that has material basis in heterozygous mutation in the SPTLC2 gene on chromosome 14q24.

Associated genes (1):
- lace (lace): implicated via orthology, IEA based on SPTLC2 (Hsa)

Identifier: DOID:0070157
Synonyms: hereditary sensory and autonomic neuropathy, type IC; hereditary sensory and autonomic neuropathy, type IC, severe; hereditary sensory neuropathy type 1C; hereditary sensory neuropathy, type IC; HSAN1C; HSAN IC
Parent terms: is a hereditary sensory and autonomic neuropathy type 1
